Activin complex
Homo sapiens, Enrichr library Jensen COMPARTMENTS

Set type: proteins located in a subcellular compartment
Resource: http://compartments.jensenlab.org/

Genes (329):
ACAN, ACTA1, ACTR1B, ACVR1, ACVR1B, ACVR1C, ACVR2A, ACVR2B, ACVRL1, ADAM12, ADCYAP1, ADM, AFP, AGR3, AKT1, ALB, ALK, AMH, AMHR2, AREG, B4DKV0, BAMBI, BDNF, BGLAP, BMP15,
BMP2, BMP3, BMP4, BMP5, BMP6, BMP7, BMPR1A, BMPR1B, BMPR2, BTC, C12orf75, CCL2, CCN2, CCNB3, CCND2, CCT2, CD34, CDH1, CDKN1A, CDKN1B, CDKN2B, CDX2, CEBPB, CHRD, CLDN11,
CRH, CRIPTO, CSF1, CSF2, CSGALNACT1, CSH1, CSH2, CTBS, CTNNB1, CXCL1, CXCL10, CXCL8, CXCR4, CYP11A1, CYP17A1, CYP19A1, CYP3A4, CYP7A1, DAZL, DDX4, DKK1, ECI2, EDN1, EGF, EGR2,
EN2, ENG, EOMES, EPCAM, EVX1, EYA1, FBRS, FBXO32, FGF1, FGF10, FGF13, FGF2, FGF3, FGF4, FGF5, FGF7, FGF8, FGF9, FGFR2, FLT1, FNDC5, FOLR2, FOXA2, FOXF1, FOXH1,
FOXL2, FOXM1, FSD1, FSD2, FSHB, FSHR, FST, FSTL1, FSTL3, GATA2, GATA4, GATA6, GCG, GCK, GCM2, GDF1, GDF11, GDF15, GDF2, GDF3, GDF5, GDF9, GDNF, GNRH1, GNRHR,
GPRASP1, GREM1, GSC, GSDMC, HAMP, HAS2, HBEGF, HBZ, HES3, HGF, HLCS, HMX1, HNF1A, HNF4A, HOXD1, HOXD8, HSA-LET-7C-5P, HSA-MIR-140-3P, HSA-MIR-196B-5P, HSA-MIR-199A-5P, HSA-MIR-222-3P, HSA-MIR-302D-3P, HSA-MIR-367-3P, HSA-MIR-372-3P, HSA-MIR-374A-5P,
HSA-MIR-376C-3P, HSA-MIR-590-3P, HSA-MIR-590-5P, HSA-MIR-7-5P, HSD17B1, HSD3B1, ID2, IFNG, IGF1, IGF2, IGFBP1, IGFBP2, IGFBP3, IGFBP4, IGFBP5, IGFBP7, IGSF1, IL10, IL11, IL13, IL1A, IL1B, IL4, IL6, INHA,
INHBA, INHBB, INS, IRX4, ISL1, ITGB1, JUN, KDR, KIT, KITLG, KLF4, KRT18, KRT19, LEAP2, LEFTY1, LEFTY2, LEP, LEPROTL1, LGALS13, LHB, LHCGR, LIF, LINC01150, LRIG3, MAD2L1BP,
MAP2K7, MAPK3, MAPK8, MDK, MEOX1, MIXL1, MMP19, MMP2, MMP3, MMP9, MNX1, MRAP, MSI1, MSTN, MSX2, MYCN, MYF5, MYL7, MYO18A, NANOG, NANOS2, NAT9, NCOA3, NES, NEUROD1,
NEUROG3, NGF, NKX1-1, NKX1-2, NKX2-1, NKX2-2, NKX2-5, NKX6-1, NKX6-2, NODAL, NOG, NOTCH1, NSRP1, OSM, OSR1, OSR2, OXT, PAEP, PAPPA, PAX1, PAX2, PAX3, PAX4, PAX6, PAX7,
PAX8, PAX9, PCSK5, PCSK6, PDX1, PGF, PITX1, PITX2, POMC, POU5F1, PPY, PRL, PTCH1, PTCH2, PTF1A, PTGS2, PTH, RABGAP1, RIN3, RIPOR2, RUNX2, S100A8, S100B, SDF4, SERPINB2,
SERPINE1, SFXN1, SFXN2, SFXN3, SFXN5, SHBG, SHH, SKIL, SLC17A2, SLC2A2, SMAD2, SMAD3, SMAD4, SMAD5, SMAD6, SMAD7, SMAD9, SNAI1, SOST, SOX17, SOX2, SOX7, SOX9, SPARC, SST,
STAR, STC2, STOX1, SYNJ2BP, TFAP2C, TGFB1, TGFB2, TGFB3, TGFBR1, TGFBR2, TGFBR3, THY1, TIMP1, TLR4, TMEM119, TNC, TNF, TNFAIP6, TNFSF11, TNR, TRIM63, TSEN15, TSHR, VEGFA, WNT3,
WNT3A, WNT4, YEATS2, ZFYVE9
